Organism: Homo sapiens
Source: Harmonizome dataset COMPARTMENTS Text-mining Protein Localization Evidence Scores
Set type: cellular component
Association: protein-cellular component associations from automated text-mining of biomedical literature
Measurement: association by text-mining

Genes (81):
MYO5A UNC45B MYO1B DNAH8 MYLK2 ENTREP3 MYO1A TTN MYH9 C16orf82 NRAP TPM1 MYH15 MYBPC2 RILPL2 MYH6 MYLK MYH7B FBXO11 MYL1 ADGRL4 IFNG CHRDL1 RCN1 MYBPC3
MYF5 HSPB7 MYO6 DYRK1B FABP9 MYH11 MYOD1 SUB1 MYBPC1 CALM2 CALM3 CALM1 PFKM MAST4 DSCAM FXYD5 TNNT2 MYO15A DSE DSTN AKR1A1 MVK MYH10 NT5C MLLT1
P4HTM ALDOA FLNA ASPN POTEI ACT POTEF STAB2 MYO10 JMJD6 CSRP3 CPA6 MYF6 MYH1 TES SLC71A1 MLPH ACTG2 MYO1E MYO1C DAB2 UMOD PARG ACTA2 CPB1
MYOM2 DLD MYOG MEF2C SNORA29 LARS1

Gene list: muscle myosin complex
A filament of myosin found in a muscle cell of any type. (Gene Ontology, GO_0005859)
